Organism: Homo sapiens
Source: ChEA3 tissue library, lymphatic
Content: genes co-expressed with the factor in samples of this tissue

Co-expressed genes (300):
RP11-756G12.1, RPL12P16, FTH1P2, PHF14, CCDC191, RP11-471L13.3, LL22NC03-22A12.9, ZNF804A, RP11-876N24.1, RP11-305B6.1, MYO1E, PLEKHG4B, HRK, GRIK3, GDF11, HNRNPA1L3, RPL7P1, HMGN1P37, PPP1R17, RP11-461G12.2, RP11-1029F8.1, OR4C2P, RP13-395E19.4, DNMT3A, TUNAR,
GAPT, FAM177B, EIF4HP1, MFHAS1, RP11-318A15.7, OR7E46P, RGS7, WNT3, RPL7P9, RPL39P5, PRR36, ABCD1P4, RPL21P129, NBPF25P, RP1-241P17.4, SEC62, OR52B3P, AC097721.1, PTPRJ, SEPTIN7P3, LTO1, NPM1P28, XPO6P1, EIF1P3, RP11-111F16.2,
ANP32A, FAM81A, MTND2P15, UIMC1, RPL18AP3, MTND6P22, PDCL3P4, SNX29P1, RBM8B, PRKCB, ZNF853, ARF4P4, PCMTD1P7, TUBB2B, PTMAP1, LHX2, CTD-2410N18.5, MTND1P20, RPL12P26, HNRNPA1P13, RHOXF2, RUFY1, MTATP6P1, TAF15, SMIM14,
NPM1P27, RP11-113D6.3, MFAP1P1, PHEX, HNRNPA1P28, SUMO2P7, C22orf46P, AC009963.5, RNGTT, RP4-613B23.5, ZNF397, RP11-287F9.1, RP11-613F7.1, VTI1BP1, CHD7, FABP7P1, SEC63P2, MS4A8, AC079776.4, GM2A, TPT1P12, NBPF13P, IL24, RP11-454P7.1, SNRNP35,
RP3-347M6.1, AC007563.4, CDCA7L, FAM3C2P, RP11-181C21.4, SCAMP5, ANXA6, CD79B, GNRHR2P1, ABCA6, SDHAP3, CCDC112, NPM1P25, RPL7P43, HNRNPA1P67, ARL4AP2, RP11-566H16.1, RP3-364H10.1, FABP5P14, ARHGAP24, AC009480.4, RPL26P31, RRP15, ATL1, AC009950.1,
ATRX, AC004074.4, CCDC42, RP11-471G13.5, IGKV2-36, UPF2, OR8J2, RPL22P18, OSBPL10, DTNBP1, DHFR2, MAJIN, RILPL2, FUNDC2P2, RALGPS2, OR51A3P, SP140, SMARCE1, HNRNPM, BTK, RPL22, EEF1GP1, CCDC34P1, ADAMTS7P4, RP11-552J9.9,
ERP29, TBC1D9, RP11-10A2.1, DNAJC14, SMARCB1, ATG4C, RPL7P23, OSBPL11, TOP1MT, RP11-379K17.5, TRIM60P18, KRT8P27, NAGK, AC092106.2, RP11-710M11.1, SART1, RP11-356M20.2, ADM2, XXBAC-BPG181M17.5, RPL14P1, AC006466.5, MTCO1P23, TMEM151B, MTCO3P12, NASP,
DDX46, HDAC9, RP3-477M7.5, RPS10-NUDT3, RP11-448K10.1, AC092578.1, BNIP3P41, TRIM74, SAP30BP, PDCD4, DYNLL2, QRSL1, KLHDC8A, RP11-310H4.6, RPSAP22, SPTLC1P4, CHMP7, DUSP22, CETN3, ALOX15P2, CACYBPP2, ANKRD19P, RP11-64B16.2, SET, EIF5B,
METTL8, KIAA1210, TTF1, BOD1L1, HNRNPUL2, RP11-200A13.1, HNRNPA1P43, AATF, DAP3P2, HNRNPA2B1, CTD-2315A10.1, MTND6P4, DRC5, FABP5P1, DYNC2I1, HNRNPA3P1, HNRNPA1P9, EFCAB14P1, FAM133B, ZNF821, FAM90A6P, AP3B1, RP11-51F16.8, CTAGE12P, RP11-550A18.1,
LINC00266-2P, SNRPEP6, RP11-134F2.8, AC016739.2, RPEP1, UPF3A, TLR10, CBX1, CTD-2132N18.3, EIF4A1P3, RP11-259G18.2, MTND1P2, RPL23AP52, PPIG, MEX3B, ZNG1F, IKBKGP1, RP1-89D4.1, HNRNPA1P20, AC090498.1, SUMO2P3, SUMO2P4, CLECL1, PNRC2, LRRIQ4,
GOLGA6L10, RP11-475I24.1, HNRNPA1P6, CXCR5, RP11-162O12.1, HNRNPH3, RPL12P42, HNRNPH1P1, METTL14, HNRNPDL, AC007390.4, PTMAP8, SWAP70, MTCO2P23, CLUHP1, ZSCAN29, ZNF3, YTHDC1, EBAG9, RP11-536C10.1, EIF4A1P10, KLHL14, SNN, HNRNPA1P25, ZNF101,
PRPF3, ARID4A, TASL, MRPS9, ERICH1, PPIAP22, STEEP1, GNL2, CHRNA6, HNRNPA1P4, RP11-166B2.1, ZSCAN2, RP11-134F2.7, NPM1P42, C19orf84, RBMY2OP, SOCS5P1, STRBP, VN1R37P, DRAP1, TBC1D3I, IGLV3-9, MTND5P21, RP11-341G2.3, COL6A4P2

Transcription factor: SOX11 (SRY-box transcription factor 11)
